Gene set: HSP90-CDC37 chaperone complex
Species: Homo sapiens
Database: Enrichr library Jensen COMPARTMENTS
Set type: proteins located in a subcellular compartment
Resource: http://compartments.jensenlab.org/

Genes (23):
SGK3 FKBP4 CDK4 CKS1B ST13 YJU2B HSPA8 TRAF6 PIK3CA MAPK7 TAB1 HSP90AA1 STK11 ATG13 LCK CKS1BP7 ULK1 SKP2 STUB1 MAPK14 IRAK1 LRRK2 IRAK4
